Organism: Homo sapiens
Source: Enrichr library PFOCR Pathways 2023
Set type: genes read from a pathway figure of a published paper
Resource: https://pfocr.wikipathways.org/

Genes (29):
- STK3 (serine/threonine kinase 3)
- DUSP6 (dual specificity phosphatase 6)
- ELK4 (ETS transcription factor ELK4)
- MYC (MYC proto-oncogene, bHLH transcription factor)
- RASA2 (RAS p21 protein activator 2)
- AKT2 (AKT serine/threonine kinase 2)
- MECOM (MDS1 and EVI1 complex locus)
- RASGRP1 (RAS guanyl releasing protein 1)
- MKNK2 (MAPK interacting serine/threonine kinase 2)
- FAS (Fas cell surface death receptor)
- PDGFA (platelet derived growth factor subunit A)
- ARRB2 (arrestin beta 2)
- RPS6KA3 (ribosomal protein S6 kinase A3)
- FLNC (filamin C)
- MAK (male germ cell associated kinase)
- GADD45G (growth arrest and DNA damage inducible gamma)
- NFKB1 (nuclear factor kappa B subunit 1)
- BRAF (B-Raf proto-oncogene, serine/threonine kinase)
- IKBKG (inhibitor of nuclear factor kappa B kinase regulatory subunit gamma)
- MAP3K13 (mitogen-activated protein kinase kinase kinase 13)
- CHUK (component of inhibitor of nuclear factor kappa B kinase complex)
- PPP3CB (protein phosphatase 3 catalytic subunit beta)
- FGFR1 (fibroblast growth factor receptor 1)
- TRADD (TNFRSF1A associated via death domain)
- TRAF2 (TNF receptor associated factor 2)
- MEF2C (myocyte enhancer factor 2C)
- FGFR4 (fibroblast growth factor receptor 4)
- TP53 (tumor protein p53)
- MAPK8 (mitogen-activated protein kinase 8)

Gene set: PMC7443001 F4
Study: PMC7443001
